Transcription factor: TWIST2 (twist family bHLH transcription factor 2)
Species: Homo sapiens
Database: ChEA3 tissue library, lung
Content: genes co-expressed with the factor in samples of this tissue

Co-expressed genes (300):
RCN3, GDF5, MRGPRF, SMPD1, FAM180A, AC108479.2, GPSM1, COL1A2, KDELR3, CAVIN3, SPON2, RGMB, MXRA8, GAPDHP40, SELENOM, AC091633.2, CPZ, HSP90AB4P, SPATC1L, GAPDHP63, GAPDHP67, ERCC1, KRTAP1-1, ANXA2P2, SHISA4,
NRSN2, ADAM33, RPS4XP14, GAPDHP2, P3H3, MANBAL, ACTG1P20, BOLA2B, RAET1G, MASP1, RP5-878I13.1, F2RL2, AC009133.22, RPL4P2, AC125238.2, CLEC11A, ANGPTL2, SCAMP3, OAF, RPL15P18, GAPDHP70, TUBB8P11, PSG5, TPM3P1, FKBP10,
TLK1P1, RTL8C, HSD17B1, BSG, CDC123, CCL26, SYDE1, PDGFRB, CLMP, PLEKHA4, CCL11, COPS7A, CCL7, ADAMTSL1, RAB34, FGFR1, LRRC15, IFI27L2, AK5, RP11-29H23.5, SEC63P1, P3H1, CSDC2, EEF1A1P6, NAGLU,
MTRF1LP2, TBL2, PEMT, POTEJ, NAV1, SMTN, PRKCSH, CTSK, RABAC1, EEF1A1P24, RBM42, FKBP7, KRTAP1-5, PCOLCE, HSPB1P1, RAB3A, RP11-490H24.5, KRTAP2-3, RP11-214N16.2, CLIC4P3, TCAF1P1, RGS4, PLOD1, DOK5, EEF1A1P16,
SNAP23P1, PRRX2, DIRAS3, AP1S1, HSPB6, FKBP1C, QSOX1, IKBIP, PNPLA3, CERCAM, HSPB2-C11orf52, POM121B, CNN2P12, RP11-16L9.1, LOXL1, FMOD, CASTOR2, GAPDHP68, XXBAC-BPG248L24.12, GAPDHP64, CSTF1, INSYN2B, LRRC37A5P, NUS1P3, FAM20C,
TBC1D19, ECM1, MAPK7, ANXA2P1, PCDHGA12, ZBTB49, C11orf24, SHISAL1, PGDP1, MAPK3, IGFBP6, HSPA8P5, CYGB, GTF2H1, FOSL1P1, GOT2, DPP3, PRPH2, B3GNT9, KAZALD1, LRPAP1, GPR176, ZBTB47, HGH1, TNFRSF11B,
MARCHF4, TAB1, MMP2, PPP1R11P1, PKMP5, PDLIM7, PPP2R1B, HNRNPA1P58, WNT5B, RAB23, MED29, VEGFC, DPCD, DUSP14, RPL12P4, CCL2, RIDA, PLPPR2, VASN, PODNL1, SLC66A1LP, RECK, MMP14, SBSN, HMGA1P1,
FAM86KP, DCAF6, PDCD2L, RIN1, BOLA2, ATG12, YBX3P1, AC008522.1, RP11-864I4.1, B4GAT1, ITGA5, HSPBP1, CRYAB, STT3A, GPX8, SLC2A10, FGF7, RP11-173G21.1, SLC39A9, TRAM2, PRR13P3, RPL14P1, UQCR10, GALNT5, KIRREL3,
SRM, HNRNPDP1, DHX29, MTCO1P15, HOXB6, FGF2, CKMT2, DPAGT1, RP11-439L8.2, MRPL4, E2F7, PCDHGC5, FMN2, EEF1A1P17, PSG1, FST, TMEM158, RP11-577H5.1, PDIA5, CYP51A1P2, THY1, LARP6, TMEM240, CXCL6, CLIP3,
GREM2, AC092610.12, PSG10P, FBN1, POLR2L, SH3GL1P2, PCDHGA4, TMED9, EVA1B, TSPAN4, GAPDHP55, GS1-124K5.9, MPRIPP1, CTD-2583A14.10, RP11-510I6.2, YKT6, CIAPIN1, NPM1P21, GSTT1, SSR3, MYOC, PFN1, ARL3, EFEMP2, PTGDS,
SMIM43, GAPDHP61, COMMD3-BMI1, FGD1, ELOVL1, RP11-23F23.3, GAPDHP58, EPDR1, F10, DKK3, SEC31A, RPS26P11, CSPG4, NDUFAF7, OSR1, TPBG, RP11-609L3.1, RP1-102E24.9, TOR1A, AC037459.4, RP11-341D18.6, CTA-351J1.1, ZNF511, GTF2IP23, RRAS,
PSMC3, PUSL1, SETP1, COL6A3, MAIP1, FAP, TMX2-CTNND1, KDM4D, TMEM119, NTF3, GAPDHP69, HGF, PRRX1, MT1L, RP11-25H11.1, LINC02693, MFGE8, LTBP1, RP11-857B24.3, SVEP1, ELK1, INSC, GARS1, LPAR1, USP11
